Organism: Homo sapiens
Source: Harmonizome dataset Reactome Pathways 2014
Set type: pathway

Genes (87):
AASDHPPT, ABCC1, ABCD4, ACACA, ACACB, ACP5, AMN, AOX1, BTD, CBLIF, CD320, COASY, CTRB1, CTRB2, CUBN, CYB5A, CYB5R3, CYP8B1, DHFR, DHFR2, ENPP1, FASN, FLAD1, FPGS, GPHN,
GSTO1, GSTO2, HLCS, LMBRD1, MCCC1, MCCC2, MMAA, MMAB, MMACHC, MMADHC, MMUT, MOCOS, MOCS1, MOCS2, MOCS3, MTHFD1, MTHFR, MTR, MTRR, NADK, NADSYN1, NAMPT, NAPRT, NFS1, NMNAT1,
NMNAT2, NMNAT3, PANK1, PANK2, PANK3, PANK4, PC, PCCA, PCCB, PDXK, PDZD11, PNPO, PPCDC, PPCS, PRSS1, PRSS3, PTGIS, PTGS2, QPRT, RFK, SHMT1, SLC19A1, SLC19A2, SLC19A3, SLC23A1,
SLC23A2, SLC25A16, SLC25A32, SLC2A1, SLC2A3, SLC46A1, SLC52A3, SLC5A6, TCN1, TCN2, THTPA, TPK1

Gene set: Defective CUBN causes hereditary megaloblastic anemia 1
Link: http://www.reactome.org/PathwayBrowser/#/R-HSA-3359463
